Organism: Homo sapiens
Source: Blood transcription modules (Li and others, 2014)

Genes (14):
PVRIG PTPN4 RASGRP1 CD7 C1orf21 PPP1R16B KLRC3 GPR18 MATK TIGIT CCL4 GIMAP6 CX3CR1 TRGC2

Module: enriched in NK cells (III) (M157)
